Organism: Mus musculus
Source: Alliance of Genome Resources disease annotations
Evidence codes: IEA electronic annotation; TAS traceable author statement

Associated genes (1):
- Grin2d (glutamate receptor, ionotropic, NMDA2D (epsilon 4)): implicated, TAS (Grin2d<em10.1Frk>) PMID:40277233; TAS (Grin2d<em10Frk>) PMID:40277233 | implicated via orthology, IEA based on GRIN2D (Hsa)

Disease: developmental and epileptic encephalopathy 46
A developmental and epileptic encephalopathy characterized by onset in the first months or years of life of intractable seizures, global developmental delay, failure to thrive, hypotonia, hyperreflexia, and variably impaired intellectual development that has material basis in heterozygous mutation in the GRIN2D gene on chromosome 19q13.
Identifier: DOID:0080456
Synonyms: DEE46; early infantile epileptic encephalopathy 46; EIEE46; GRIN2D-RELATED CONDITION
Parent terms: is a early infantile epileptic encephalopathy; is a autosomal dominant disease; is a developmental and epileptic encephalopathy
